# bone growth

Organism: Macaca mulatta
Source: Gene Ontology annotations
Aspect: biological process
Evidence codes: IEA electronic annotation; ISS sequence or structural similarity

The increase in size or mass of a bone that contributes to the shaping of that bone.

Genes annotated directly (4):
- LEPR (leptin receptor): involved in, IEA; ISS
- NPR2 (natriuretic peptide receptor 2): involved in, IEA
- LEP (leptin): involved in, IEA; ISS
- OSTN (osteocrin): involved in, IEA

Further genes annotated to more specific terms (6):
RARG, ATF2, CER1, NPPC, SOX9, EVC

Identifier: GO:0098868
Parent terms: is a organ growth; part of bone development
Child terms with annotated genes: endochondral bone growth (7)
